Organism: Schizosaccharomyces pombe
Source: Gene Ontology annotations
Aspect: cellular component
Evidence codes: IDA direct assay; IEA electronic annotation

Genes annotated directly (2):
- mak2: part of, IDA PMID:20919928; IEA
- mak3: part of, IDA PMID:20919928; IEA

GO term: protein histidine kinase complex
A complex that possesses protein histidine kinase activity.
Identifier: GO:0009365
Parent terms: is a protein kinase complex
